BASP1
Homo sapiens, Harmonizome dataset Pathway Commons Protein-Protein Interactions

brain abundant, membrane attached signal protein 1. This gene encodes a membrane bound protein with several transient phosphorylation sites and PEST motifs. Conservation of proteins with PEST sequences among different species supports their functional significance. PEST sequences typically occur in proteins with high turnover rates. Immunological characteristics of this protein are species specific. This protein also undergoes N-terminal myristoylation. Alternative splicing results in multiple transcript variants that encode the same protein. [provided by RefSeq, Oct 2012] (NCBI Entrez Gene Database, 10409)

Link: http://www.ncbi.nlm.nih.gov/gene/10409
Set type: interacting protein
Association: protein-protein associations from low-throughput or high-throughput protein-protein interaction data
Measurement: association by data aggregation

Genes (320):
ACADVL, ACTA1, ACTBL2, ACTN1, ADAR, AHCY, AHNAK, AHSG, ALDOA, ALDOC, AMOT, AMOTL1, ANXA1, ANXA3, ANXA5, APMAP, ARF1, ARF4, ATF2, ATP1A1, ATP2A2, ATP2A3, ATP5F1A, ATP5F1B, ATP5PO,
ATXN1, BCAP31, BIN1, BSG, CA4, CALD1, CALM1, CALR, CALU, CANX, CAP1, CCT2, CCT3, CCT4, CCT5, CD44, CD59, CFL1, CKB, CLIC1, CLTC, CNP, CNTN1, COLGALT1, COPS5,
CORO1C, COX5A, COX5B, COX6A1, COX6B1, COX6C, CRLF3, CRYZ, CS, CTNNB1, CTNND1, CTTN, CYC1, CYCS, DBN1, DCAF1, DDOST, DDX39B, DES, DHX30, DHX9, DIRAS2, DLD, DOCK6, DOCK7,
DPYSL2, DYNLL1, EEF1A1, EEF1A1P5, EEF1A2, EEF1D, EEF2, EFTUD2, EIF5A, EIF5A2, EIF5AL1, ELAVL1, ENO1, EPB41L2, EPB41L3, ERO1A, ERP29, FBN2, FH, FKBP8, FLNB, FLOT1, FSCN1, FUBP1, GANAB,
GAPDH, GFAP, GLS, GLUD2, GNAO1, GNAZ, GNB1, GNB2, GPM6A, GRPEL1, GSTP1, H1-1, H1-6, HADHA, HADHB, HBA2, HK1, HNRNPA0, HNRNPA1, HNRNPA2B1, HNRNPA3, HNRNPAB, HNRNPC, HNRNPD, HNRNPH1,
HNRNPH2, HNRNPK, HNRNPL, HNRNPR, HNRNPU, HSD17B10, HSP90AA1, HSP90AB1, HSP90B1, HSPA1B, HSPA1L, HSPA5, HSPA6, HSPA7, HSPB1, HSPD1, HSPE1, HSPH1, HTT, IGF2BP1, ILF2, ILF3, IMMT, IRS4, ITGA2,
ITGB1, ITGB4, KRT18, KRT7, KRT8, LANCL1, LDHA, LDHB, LIMA1, LRCH1, LRCH2, LRCH3, MARCKS, MATR3, MDH2, MIF, MOB1A, MOB1B, MYDGF, MYH10, MYH14, MYH9, MYL6, MYO1C, NACA,
NAP1L1, NCKIPSD, NDUFA13, NDUFA9, NDUFB10, NDUFB9, NDUFS1, NDUFS3, NDUFS5, NDUFV1, NEGR1, NME2P1, NPM1, NPTN, NRF1, NTM, OAT, OPCML, P4HB, PABPC1, PABPC4, PAICS, PAN2, PCBP1, PCBP2,
PCBP3, PCNA, PDIA3, PDIA4, PFN1, PGAM1, PGAM2, PGAM4, PGK1, PHB1, PHB2, PIK3CA, PIK3R2, PKM, PLP1, PLP2, PPIA, PPIB, PPIF, PPP1CA, PPP1CB, PPP1CC, PRDX1, PRDX3, PRDX5,
PRDX6, PRNP, PSMD2, PTBP1, PTMA, PTPN1, RAB11A, RAB14, RAB2A, RAB2B, RAB7A, RAC1, RAD23A, RBMX, RHOC, RIPK3, RPL28, RPN1, RPS18, RPSA, RSU1, RTN4, S100A10, S100A11, S100A2,
SEPTIN7, SERPINH1, SFN, SFXN1, SHMT2, SIRPA, SLC25A12, SLC25A13, SLC25A3, SLC25A5, SLC25A6, SLC2A1, SLC3A2, SLC6A1, SMYD3, SNAP25, SNRPF, SQOR, SRP9, SSB, STIP1, STMN1, STOML2, STX1A, STX1B,
STXBP1, SUGT1, SUMO2, SYNCRIP, SYP, SYT2, TACSTD2, TAGLN2, TCP1, TFRC, THY1, TIMM9, TMED10, TMOD1, TMX1, TPI1, TPM1, TPM3, TPM4, TPP1, TRNT1, TUBA4A, TUBB, TUBB4B, TXN,
TXNDC5, UBC, UBXN1, UQCRC1, UQCRC2, UQCRH, USP19, VAPA, VAPB, VDAC1, VDAC2, VDAC3, VIM, WDR6, YBX1, YWHAB, YWHAE, YWHAG, YWHAQ, YWHAZ
